Disease: myelodysplastic/myeloproliferative neoplasm
Species: Danio rerio
Database: Alliance of Genome Resources disease annotations
Description: A myeloid neoplasm that results in the overproduction of white blood cells.
Identifier: DOID:4972
Synonyms: MDS/MPN; myelodysplastic myeloproliferative cancer; Myelodysplastic-Myeloproliferative Disease; Myelodysplastic-Myeloproliferative Diseases; myelodysplastic syndrome/myeloproliferative neoplasm; myeloproliferative/myelodysplastic syndromes
Parent terms: is a myeloid neoplasm; is a bone marrow disease
Child terms with annotated genes: juvenile myelomonocytic leukemia (9); atypical chronic myeloid leukemia, BCR-ABL1 negative (2); chronic myelomonocytic leukemia (6)
Evidence codes: IEA electronic annotation

Associated genes (1):
- dido1 (death inducer-obliterator 1): implicated via orthology, IEA based on Dido1 (Mmu)

Further genes annotated to more specific terms (17):
akap12a akap12b asxl1 cbl cdkn2 csf3r ezh2 fgfr1a fgfr1b flt3 jak3 kdm6al nf1a nf1b ptpn11a ptpn11b tet2
